Relations of Homo sapiens TONSL in curated interaction databases, through Pathway Commons

TONSL interacts with AGR2 (BioGRID) [PMID 30575818]; AIFM1 (IntAct/BioGRID) [PMID 21113133]; AR (BioGRID) [PMID 32814769]; ASF1A (IntAct/BioGRID) [PMID 21055984, 21113133, 22407294, 28514442, 33961781, 34079125]; ASF1B (IntAct/BioGRID) [PMID 17353931, 21055984, 21113133, 28514442, 33961781]; ATRX (BioGRID) [PMID 24981860]; BRCA1 (IntAct/BioGRID) [PMID 25184681, 29656893]; BRD2 (BioGRID) [PMID 30554943]; BRD3 (BioGRID) [PMID 30554943]; CCNF (BioGRID) [PMID 33729478]; CFTR (IntAct) [PMID 35156780]; CIAO2A (BioGRID) [PMID 33961781]; CIC (BioGRID) [PMID 29844126]; DAXX (IntAct/BioGRID) [PMID 24981860, 33961781]; DCAF15 (BioGRID) [PMID 31452512]; DNAI2 (BioGRID) [PMID 33961781]; DYRK1A (BioGRID) [PMID 31024071]; EEF1AKMT3 (BioGRID) [PMID 33961781]; EGLN3 (BioGRID) [PMID 26972000]; EWSR1 (IntAct/BioGRID) [PMID 20211142]; GPR17 (BioGRID) [PMID 33961781]; GPR182 (BioGRID) [PMID 33961781]; GPR45 (BioGRID) [PMID 33961781]; GSK3B (IntAct/BioGRID) [PMID 21900206]; H1-2 (IntAct/BioGRID) [PMID 21113133].
TONSL interacts with H1-5 (IntAct/BioGRID) [PMID 21113133]; H2AC11 (BioGRID) [PMID 33961781]; H2AC13 (BioGRID) [PMID 33961781]; H2AC15 (BioGRID) [PMID 33961781]; H2AC16 (BioGRID) [PMID 33961781]; H2AC17 (BioGRID) [PMID 33961781]; H2AC18 (BioGRID) [PMID 33961781]; H2AC19 (BioGRID) [PMID 33961781]; H2AC20 (BioGRID) [PMID 33961781]; H2AC4 (IntAct/BioGRID) [PMID 21113133, 27248496, 33961781]; H2AC8 (IntAct/BioGRID) [PMID 21113133, 27248496, 33961781]; H2AJ (BioGRID) [PMID 33961781]; H2AX (IntAct/BioGRID) [PMID 28242625, 28514442, 33961781]; H2BC1 (IntAct/BioGRID) [PMID 26186194, 28514442, 33961781]; H2BC10 (BioGRID) [PMID 33961781]; H2BC13 (IntAct/BioGRID) [PMID 21113133]; H2BC26 (BioGRID) [PMID 33961781]; H2BC4 (BioGRID) [PMID 33961781]; H2BC6 (BioGRID) [PMID 33961781]; H2BC7 (BioGRID) [PMID 33961781]; H2BC8 (BioGRID) [PMID 33961781]; H3-3A (BioGRID) [PMID 33961781]; H3-3B (BioGRID) [PMID 33961781]; H3-4 (BioGRID) [PMID 21055984]; H3C1 (IntAct/BioGRID) [PMID 25281560, 26527279, 28514442, 29568061, 33961781].
TONSL interacts with H3C10 (IntAct/BioGRID) [PMID 25281560, 26527279, 28514442, 29568061, 33961781]; H3C11 (IntAct/BioGRID) [PMID 25281560, 26527279, 28514442, 29568061, 33961781]; H3C12 (IntAct/BioGRID) [PMID 25281560, 26527279, 28514442, 29568061, 33961781]; H3C2 (IntAct/BioGRID) [PMID 25281560, 26527279, 28514442, 29568061, 33961781]; H3C3 (IntAct/BioGRID) [PMID 25281560, 26527279, 28514442, 29568061, 33961781]; H3C4 (IntAct/BioGRID) [PMID 25281560, 26527279, 28514442, 29568061, 33961781]; H3C6 (IntAct/BioGRID) [PMID 25281560, 26527279, 28514442, 29568061, 33961781]; H3C7 (IntAct/BioGRID) [PMID 25281560, 26527279, 28514442, 29568061, 33961781]; H3C8 (IntAct/BioGRID) [PMID 25281560, 26527279, 28514442, 29568061, 33961781]; H4C1 (IntAct/BioGRID) [PMID 27248496, 28514442, 30804502, 33961781]; H4C11 (IntAct/BioGRID) [PMID 27248496, 28514442, 30804502, 33961781]; H4C12 (IntAct/BioGRID) [PMID 27248496, 28514442, 30804502, 33961781]; H4C13 (IntAct/BioGRID) [PMID 27248496, 28514442, 30804502, 33961781]; H4C14 (IntAct/BioGRID) [PMID 27248496, 28514442, 30804502, 33961781]; H4C15 (IntAct/BioGRID) [PMID 27248496, 28514442, 30804502, 33961781]; H4C16 (IntAct/BioGRID) [PMID 27248496, 28514442, 30804502, 33961781]; H4C2 (IntAct/BioGRID) [PMID 27248496, 28514442, 30804502, 33961781]; H4C3 (IntAct/BioGRID) [PMID 27248496, 28514442, 30804502, 33961781]; H4C4 (IntAct/BioGRID) [PMID 27248496, 28514442, 30804502, 33961781]; H4C5 (IntAct/BioGRID) [PMID 27248496, 28514442, 30804502, 33961781]; H4C6 (IntAct/BioGRID) [PMID 27248496, 28514442, 30804502, 33961781]; H4C8 (IntAct/BioGRID) [PMID 27248496, 28514442, 30804502, 33961781]; H4C9 (IntAct/BioGRID) [PMID 27248496, 28514442, 30804502, 33961781]; HSPB8 (BioGRID) [PMID 33961781]; IMMP1L (IntAct/BioGRID) [PMID 31617661].
TONSL interacts with MACROH2A1 (BioGRID) [PMID 28242625]; MACROH2A2 (IntAct/BioGRID) [PMID 28514442, 33961781]; MAU2 (BioGRID) [PMID 22939629]; MCM2 (IntAct/BioGRID) [PMID 21055984, 21055985, 21113133, 33961781]; MCM3 (BioGRID) [PMID 21055985]; MCM4 (IntAct/BioGRID) [PMID 21055985, 21113133]; MCM5 (BioGRID) [PMID 21055985]; MCM6 (IntAct/BioGRID) [PMID 21055984, 21055985, 21113133]; MCM7 (BioGRID) [PMID 21055985]; MMS22L (IntAct/BioGRID) [PMID 21055984, 21055985, 21113133, 27797818]; MYC (IntAct/BioGRID) [PMID 21988832]; NFKBIB (BioGRID) [PMID 33961781]; NPAS1 (BioGRID) [PMID 33961781]; NPRL2 (BioGRID) [PMID 33961781]; NPTN (BioGRID) [PMID 33961781]; NTRK1 (BioGRID) [PMID 25921289]; NUP43 (BioGRID) [PMID 37689310]; OST4 (BioGRID) [PMID 35271311]; PEX14 (IntAct/BioGRID) [PMID 35044719]; PLEKHA4 (BioGRID) [PMID 31091453]; PPARD (BioGRID) [PMID 33961781]; PRKN (BioGRID) [PMID 35256949]; RFXANK (BioGRID) [PMID 33961781]; RPN1 (BioGRID) [PMID 35271311]; RPN2 (BioGRID) [PMID 35271311].
TONSL interacts with SENP3 (BioGRID) [PMID 33961781]; SHLD2 (BioGRID) [PMID 30154076]; SIRT6 (BioGRID) [PMID 33961781]; SLC25A3 (IntAct/BioGRID) [PMID 21113133]; SLC25A5 (IntAct/BioGRID) [PMID 21113133]; SNRNP40 (BioGRID) [PMID 37689310]; SSRP1 (IntAct/BioGRID) [PMID 21055985, 21113133, 25184681, 28514442, 33961781, 35271311]; STT3B (BioGRID) [PMID 35271311]; SUGT1 (IntAct/BioGRID) [PMID 21113133]; SUPT16H (IntAct/BioGRID) [PMID 21055985, 21113133, 25184681]; TIPARP (BioGRID) [PMID 35439318]; TRIM67 (BioGRID) [PMID 36215168]; TULP3 (BioGRID) [PMID 33187986]; UBXN6 (BioGRID) [PMID 33961781]; XRCC5 (IntAct/BioGRID) [PMID 21113133]; XRCC6 (IntAct/BioGRID) [PMID 21113133].